triglyceride mobilization
Homo sapiens, Gene Ontology annotations

The release of triglycerides, any triester of glycerol, from storage within cells or tissues, making them available for metabolism.

Identifier: GO:0006642
Synonyms: triacylglycerol mobilization
Parent terms: is a triglyceride metabolic process
Aspect: biological process
Evidence codes: IBA biological aspect of ancestor; IEA electronic annotation; ISS sequence or structural similarity

Genes annotated directly (3):
- APOB (apolipoprotein B): involved in, IBA
- SIRT1 (sirtuin 1): involved in, ISS; IEA
- LPIN1 (lipin 1): involved in, ISS
